# decreased nucleosome occupancy in gene body

Organism: Schizosaccharomyces pombe
Source: PomBase single-locus phenotype annotations

A cellular process phenotype observed in the vegetative growth phase of the life cycle in which nucleosome occupancy is lower than normal within the body of a gene. Nucleosome occupancy measures the tendency for DNA in a given region to be packaged into nucleosomes.

Genes whose perturbation gives this phenotype (1):
- mit1 (SHREC complex ATP-dependent chromatin remodeller Mit1): mit1delta (deletion, Other) PMID:20118936

Identifier: FYPO:0008341
Parent terms: is a decreased nucleosome occupancy
